Progressive bulbar palsy
Homo sapiens, DisGeNET, all sources

UMLS: C0030442
Class: Disease or Syndrome

Score 0.3 or more (1):
- SLC52A3 (solute carrier family 52 member 3)

Score below 0.1, mostly text-mined (9):
- IGFALS (insulin like growth factor binding protein acid labile subunit)
- SOD1 (superoxide dismutase 1)
- CSF2 (colony stimulating factor 2)
- GSTP1 (glutathione S-transferase pi 1)
- LAMC2 (laminin subunit gamma 2)
- GAL3ST1 (galactose-3-O-sulfotransferase 1)
- SLC35A1 (solute carrier family 35 member A1)
- CASZ1 (castor zinc finger 1)
- CST12P (cystatin 12, pseudogene)
